microRNA set: CLEC2B
Species: Homo sapiens
Database: miEAA, miRTarBase mature

microRNAs (1):
hsa-miR-26b-5p
